# cellular response to toxic substance (GO:0097237)

Organism: Rattus norvegicus
Source: miEAA, GO Annotations indirect mature

microRNAs (3):
rno-miR-206-3p, rno-miR-290, rno-miR-433-3p
